Progressive Neurological Conditions (part 12 of 15)
Homo sapiens, PanelApp Australia gene panels (green: diagnostic grade; amber: borderline; red: low evidence)

Parent terms: is a Neurology and neurodevelopmental disorders

Genes on the panel, continued:
- RNASEH2B: green, (biallelic; Aicardi-Goutieres syndrome 2, MIM# 610181) PMID:16845400 PMID:33307271; (biallelic; Aicardi Goutieres syndrome 2, MIM# 610181) PMID:29691679 PMID:30223285; (biallelic; Aicardi-Goutieres syndrome 2, MIM#	610181) PMID:16845400; (biallelic; Aicardi-Goutieres syndrome 2 MIM#610181) PMID:20131292 PMID:26860721
- RNASEH2C: green, (biallelic; Aicardi-Goutieres syndrome 3 (MIM# 610329)) PMID:24183309 PMID:23322642; (biallelic; Aicardi-Goutieres syndrome 3, MIM#	610329) PMID:16845400 PMID:23322642; (biallelic; Aicardi-Goutieres syndrome 3, MIM# 610329) PMID:16845400 PMID:29239743; (biallelic; Aicardi-Goutieres syndrome 3 MIM#610329) PMID:20131292 PMID:23322642
- RNASET2: green, (biallelic; Leukoencephalopathy, cystic, without megalencephaly, MIM#	612951) PMID:19525954; (biallelic; Leukoencephalopathy, cystic, without megalencephaly MIM#612951) PMID:31349848 PMID:19525954
- RNF113A: green, (x-linked; Trichothiodystrophy 5, nonphotosensitive, MIM#300953) PMID:25612912 PMID:31880405
- RNF13: green, (monoallelic; Epileptic encephalopathy, early infantile, 73, MIM#	618379) PMID:30595371 | amber, (biallelic; Amyotrophic lateral sclerosis)
- RNF170: green, (biallelic; Spastic paraplegia 85, autosomal recessive, MIM# 619686) PMID:31636353; (monoallelic; Ataxia, sensory, 1, autosomal dominant, MIM# 608984) PMID:32943585 PMID:21115467
- RNF2: green, (monoallelic; Lou-Schoch-Yamamoto syndrome , MIM#619460; epilepsy) PMID:33864376 PMID:40831499
- RNF213 (ring finger protein 213): green, (monoallelic; Moyamoya disease, MONDO:0016820; pediatric arterial ischemic stroke, MONDO:0018585) PMID:37924258; (monoallelic; susceptibility to Moyamoya disease 2, (MIM# 607151)) PMID:21048783 PMID:28635953
- RNF216: green, (biallelic; Cerebellar ataxia and hypogonadotropic hypogonadism MIM#212840); (biallelic; Cerebellar ataxia and hypogonadotropic hypogonadism MIM#212840) PMID:23656588 PMID:25841028 | amber, (biallelic; Cerebellar ataxia and hypogonadotropic hypogonadism, 212840) PMID:28334938 PMID:26250479
- RNF220: green, (biallelic; Leukodystrophy, hypomyelinating, 23, with ataxia, deafness, liver dysfunction, and dilated cardiomyopathy, MIM# 619688; Leukodystrophy) PMID:33964137 PMID:10881263
- RNF43: red, (biallelic; Hereditary haemochromatosis, MONDO:0006507, RNF43-related) PMID:41024252
- RNH1: green, (biallelic; Encephalopathy, acute, infection-induced, susceptibility to, 12 MIM#620461) PMID:37191094
- RNU2-2: green, (both monoallelic and biallelic; Developmental and epileptic encephalopathy 119, MIM# 621304) PMID:40210679 PMID:40442284
- RNU4-2: green, (both monoallelic and biallelic; Neurodevelopmental disorder with hypotonia, brain anomalies, distinctive facies, and absent language, MIM# 620851) PMID:38991538 PMID:40297424
- RNU4ATAC: green, (biallelic; Microcephalic osteodysplastic primordial dwarfism, type I (MIM# 210710); Roifman syndrome (MIM# 616651)) PMID:23794361 PMID:26522830
- RNU6ATAC: green, (biallelic; Mendez-Johnson immunoneurologic syndrome, MIM# 621585) PMID:41808409 PMID:40975062
- RNU7-1: green, (biallelic; Aicardi-Goutieres syndrome 9, MIM# 619487) PMID:33230297
- ROGDI: green, (biallelic; Kohlschutter-Tonz syndrome, MIM# 226750) PMID:22424600 PMID:23086778
- RORA: green, (monoallelic; Intellectual developmental disorder with or without epilepsy or cerebellar ataxia, 618060) PMID:29656859; (monoallelic; Intellectual developmental disorder with or without epilepsy or cerebellar ataxia, MIM# 618060) PMID:29656859
- RORB: green, (monoallelic; {Epilepsy, idiopathic generalized, susceptibility to, 15} (MIM#618357), AD; Genetic generalized epilepsy (GGE)) PMID:27352968 PMID:32162308
- RPGRIP1L: green, (biallelic; Joubert syndrome 7, MIM#	611560)
- RPH3A: green, (monoallelic; Neurodevelopmental disorder (MONDO#0700092), RPH3A-related) PMID:37403762 PMID:29441694
- RPIA: green, (biallelic; Ribose 5-phosphate isomerase deficiency, MIM#	608611; Leukoencephalopathy) PMID:14988808 PMID:31056085; (biallelic; Ribose 5-phosphate isomerase deficiency, MIM#	608611) PMID:31247379 PMID:14988808 | amber, (biallelic; Ribose 5-phosphate isomerase deficiency, MIM 608611) PMID:14988808 PMID:10589548
- RPS6KA3: green, (x-linked; Coffin-Lowry syndrome MIM# 303600; Intellectual disability) PMID:12210291 PMID:6879200 | red, (x-linked; Coffin-Lowry syndrome, 303600) PMID:16691578
- RPS6KC1: green, (biallelic; Neurodevelopmental disorder with spasticity, thin corpus callosum, and decreased brain white matter, MIM# 621460) PMID:41130203
- RRM1: amber, (biallelic; Progressive external ophthalmoplegia with mitochondrial DNA deletions, autosomal recessive 6, MIM#	620647)
- RRM2B: green, (both monoallelic and biallelic; Mitochondrial DNA depletion syndrome 8A (encephalomyopathic type with renal tubulopathy), 612075; Mitochondrial DNA depletion syndrome 8B (MNGIE type), 612075) PMID:32827185 PMID:24741716; (biallelic; Mitochondrial DNA depletion syndrome 8A (encephalomyopathic type with renal tubulopathy) 612075; Mitochondrial DNA depletion syndrome 8B (MNGIE type) 612075); (biallelic; Mitochondrial DNA depletion syndrome 8A (encephalomyopathic type with renal tubulopathy) MIM#612075; Mitochondrial DNA depletion syndrome 8B (MNGIE type) MIM#61) PMID:32827185 PMID:24741716; (biallelic; Mitochondrial DNA depletion syndrome 8A (encephalomyopathic type with renal tubulopathy) MIM#612075; Mitochondrial DNA depletion syndrome 8B (MNGIE type) MIM#61) PMID:24741716
- RRP12: amber, (biallelic; Basal ganglia calcification, idiopathic, 11, autosomal recessive, MIM# 621452)
- RTN2: green, (monoallelic; Spastic paraplegia 12, autosomal dominant, 604805; MONDO:0011489) PMID:22232211 PMID:27165006; (biallelic; Neuronopathy, distal hereditary motor, autosomal recessive 11, with spasticity, MIM# 620854) PMID:38527963
- RTN4IP1: green, (biallelic; Optic atrophy 10 with or without ataxia, mental retardation, and seizures, MIM#616732) PMID:26593267 PMID:31077085
- RTTN: green, (biallelic; Microcephaly, short stature, and polymicrogyria with seizures, MIM# 614833) PMID:30879067
- RUBCN: green, (biallelic; Spinocerebellar ataxia, autosomal recessive 15, MIM#615705) PMID:20826435 PMID:23728897
- RUSC2 (RUN and SH3 domain containing 2): amber, (biallelic; Mental retardation, autosomal recessive 61, MIM#	617773) PMID:27612186
- RXYLT1: green, (biallelic; Muscular dystrophy-dystroglycanopathy (congenital with brain and eye anomalies), type A, 10, MIM# 615041, MONDO:0014022) PMID:23217329 PMID:23519211 | red, (biallelic; Muscular dystrophy-dystroglycanopathy (congenital with brain and eye anomalies), type A, 10 MIM#615041)
- RYR1: green, (both monoallelic and biallelic; calf predominant distal myopathy; distal myopathy MONDO:0018949) PMID:30842289 PMID:33458580; (both monoallelic and biallelic; {Malignant hyperthermia susceptibility 1}, 145600; Central core disease, 117000) PMID:20301325 PMID:23553484
- RYR3: amber, (both monoallelic and biallelic; Developmental and epileptic encephalopathy MONDO:0100062, RYR3-related) PMID:25262651 PMID:39840699
- SACS (sacsin molecular chaperone): green, (biallelic; Charlevoix-Saguenay spastic ataxia (MONDO:0010041; MIM#270550)) PMID:20301432 PMID:20876471; (biallelic; Spastic ataxia, Charlevoix-Saguenay type, MIM#	270550) PMID:22307627 PMID:20876471; (biallelic; Spastic ataxia, Charlevoix-Saguenay type, MIM@	270550); (biallelic; Spastic ataxia, Charlevoix-Saguenay type MIM#270550) | amber, (biallelic; Spastic ataxia, Charlevoix-Saguenay type MIM#270550) PMID:35386405
- SAMD12: green, (both monoallelic and biallelic (but biallelic mutations cause a more severe disease form); Epilepsy, familial adult myoclonic, 1, MIM# 601068) PMID:30194086 PMID:29507423
- SAMD9L: green, (monoallelic; Spinocerebellar ataxia 49, MIM# 619806; Ataxia-pancytopaenia syndrome, MIM# 159550) PMID:35310830 PMID:33884299
- SAMHD1: green, (biallelic; Aicardi Goutieres syndrome 5, MIM# 612952); (biallelic; Aicardi-Goutieres syndrome 5, MIM# 612952) PMID:19525956 PMID:21102625; (biallelic; Moyamoya disease) PMID:20653736 PMID:21402907; (biallelic; Aicardi-Goutieres syndrome 5, MIM#	612952) PMID:19525956 | amber, (biallelic; Aicardi-Goutieres syndrome 5 MIM#612952) PMID:20131292
- SAR1B: green, (biallelic; Chylomicron retention disease, MIM#	246700) PMID:12692552 | red, (biallelic; Chylomicron retention disease, 246700)
- SARDH: amber, (biallelic; Sarcosinemia MIM#268900; Disorders of serine, glycine or glycerate metabolism) PMID:22825317 PMID:27604308
- SARS1: green, (monoallelic; Genetic peripheral neuropathy MONDO#0020127, SARS1-related) PMID:36088542
- SARS2: green, (biallelic; Hyperuricemia, pulmonary hypertension, renal failure, and alkalosis, MIM#613845) PMID:33751860 PMID:24034276 | red, (biallelic; Progressive spastic paraplegia) PMID:27279129
- SART3: green, (biallelic; Neurodevelopmental disorder (MONDO#0700092), SART3-related; 46,XY disorder of sex development (MONDO:0020040), SART3-related)
- SATB1: green, (monoallelic; Kohlschutter-Tonz syndrome-like, MIM# 619229; Neurodevelopmental disorder) PMID:33057194
- SATB2: green, (monoallelic; Glass syndrome, MIM# 612313; MONDO:0100147) PMID:32446642
- SBF1: green, (biallelic; Charcot-Marie-Tooth disease, type 4B3 , MIM#615284; MONDO:0014117) PMID:23749797 PMID:23749797
- SBF2: green, (biallelic; HMSN; Charcot Marie Tooth disease, type 4B2, MIM#604563) PMID:12554688 PMID:15477569
- SC5D: green, (biallelic; Lathosterolosis, MIM#	607330) PMID:17853487 PMID:12189593
- SCAF4: green, (monoallelic; Fliedner-Zweier syndrome, MIM#620511) PMID:32730804
- SCAMP5: green, (monoallelic; Neurodevelopmental disorder, MONDO:0700092, SCAMP5-related) PMID:31439720 PMID:33390987
- SCARB2: green, (biallelic; Progressive Myoclonus Epilepsy, MONDO:0020074; Epilepsy, progressive myoclonic 4, with or without renal failure, MIM #254900) PMID:18308289 PMID:18424452; (biallelic; action myoclonus-renal failure syndrome MONDO:0009699; Other disorders of complex molecule degradation) PMID:26677510 PMID:29884839
- SCN10A (sodium voltage-gated channel alpha subunit 10): green, (monoallelic; HSAN/SFN; Episodic pain syndrome, familial, 2, 615551) PMID:23115331 PMID:33775738; (monoallelic; Small fibre neuropathy; Episodic pain syndrome, familial, 2, MIM# 615551) PMID:33775738 PMID:30731422 | amber, (biallelic; Neurodevelopmental disorder (MONDO#0700092), SCN10A-related)
- SCN11A: green, (monoallelic; Episodic pain syndrome, familial, 3, MIM# 615552) PMID:30554136 PMID:28298626; (monoallelic; Neuropathy, hereditary sensory and autonomic, type VII, MIM# 615548; MONDO:0014244) PMID:24036948 PMID:25118027
- SCN1A: green, (monoallelic; Dravet syndrome, MIM# 607208; Epilepsy, Paekinsonism) PMID:24850485; (monoallelic; Dravet syndrome 607208; Epilepsy, generalized, with febrile seizures plus, type 2 604403); (monoallelic; Epileptic encephalopathy, early infantile, 6 (Dravet syndrome), MIM# 607208) PMID:27264139 PMID:27817982; (both monoallelic and biallelic; Epilepsy, generalized, with febrile seizures plus, type 2 604403; Epileptic encephalopathy, early infantile, 6 (Dravet syndrome) 607208) PMID:30368457 PMID:12754708
- SCN1B: green, (both monoallelic and biallelic; Developmental and epileptic encephalopathy (MONDO:0100062); generalized epilepsy with febrile seizures plus (MONDO:0018214)) PMID:19710327 PMID:28218389
- SCN2A (sodium voltage-gated channel alpha subunit 2): green, (monoallelic; Early infantile epileptic encephalopathy 11, MIM# 613721); (monoallelic; Seizures, benign familial infantile, 3, MIM# 607745; Developmental and epileptic encephalopathy 11, MIM# 613721) PMID:19786696 PMID:23662938
- SCN3A: green, (monoallelic; Epilepsy, familial focal, with variable foci 4, MIM# 617935; Epileptic encephalopathy, early infantile, 62, MIM# 617938) PMID:32515017
- SCN4A: green, (both monoallelic and biallelic; Paramyotonia congenita, 168300; Myotonia congenita, atypical, acetazolamide-responsive, 608390) PMID:23801527 PMID:28779239
- SCN8A: green, (monoallelic; Epileptic encephalopathy 13, 614558; Cognitive impairment with or without cerebellar ataxia, 614306) PMID:31904124 PMID:31887642; (both monoallelic and biallelic; Epileptic encephalopathy, early infantile, 13, MIM# 614558; dominant and recessive) PMID:31625145 PMID:30842224; (monoallelic; Myoclonus, familial, 2, MIM# 618364; epilepsy) PMID:29726066 PMID:27098556
- SCN9A: green, (both monoallelic and biallelic; Erythermalgia, primary, MIM# 133020; Insensitivity to pain, congenital, MIM# 243000); (both monoallelic and biallelic; HSAN2D, autosomal recessive, AR, 243000; Erythermalgia, primary, AD, 133020) PMID:16392115 PMID:17167479 | red, (monoallelic; {Dravet syndrome, modifier of} MIM#607208; Epilepsy, generalized, with febrile seizures plus, type 7 MIM#613863) PMID:19763161 PMID:29500686
- SCO1: green, (biallelic; Mitochondrial complex IV deficiency 220110); (biallelic; Mitochondrial complex IV deficiency, nuclear type 4, MIM# 619048) PMID:11013136 PMID:19295170 | amber, (biallelic; Mitochondrial complex IV deficiency, nuclear type 4, MIM# 619048) PMID:11013136 PMID:19295170
- SCO2 (synthesis of cytochrome C oxidase 2): green, (biallelic; Mitochondrial complex IV deficiency, nuclear type 2, MIM# 604377) PMID:10545952 PMID:11673586; (biallelic; Cardioencephalomyopathy, fatal infantile, due to cytochrome c oxidase deficiency 1 604377); (biallelic; Mitochondrial complex IV deficiency, nuclear type 2, MIM# 604377); (biallelic; autosomal recessive axonal charcot-marie-tooth disease due to copper metabolism defect MONDO:0033850) PMID:29351582 PMID:31844624; 1 more
- SCP2: amber, (biallelic; Leukoencephalopathy with dystonia and motor neuropathy, MIM#613724) PMID:16685654 PMID:26497993; (biallelic; Leukoencephalopathy with dystonia and motor neuropathy, MIM#613724; Neurodegeneration with brain iron accumulation) PMID:26497993 PMID:16685654 | red, (biallelic; Leukoencephalopathy with dystonia and motor neuropathy 613724) PMID:16685654 PMID:26497993
- SCYL1: green, (biallelic; Spinocerebellar ataxia, autosomal recessive 21 (MIM#616719); acute infantile liver failure-cerebellar ataxia-peripheral sensory motor neuropathy syndrome (MONDO) PMID:26581903 PMID:30531813; (biallelic; Spinocerebellar ataxia, autosomal recessive 21, 616719; Early-onset ataxia (<1 year) with recurrent episodes of liver failure, sensory-motor axonal neuropathy, ) PMID:29419818 PMID:17571074
- SCYL2: green, (biallelic; Arthrogryposis multiplex congenita 4, neurogenic, with agenesis of the corpus callosum, MIM# 618766) PMID:31960134 PMID:26203146
- SDHA: green, (biallelic; Mitochondrial respiratory chain complex II deficiency, MIM#252011); (both monoallelic and biallelic; Mitochondrial complex II deficiency, nuclear type 1, MIM# 252011; Cardiomyopathy, dilated, 1GG, MIM# 613642) PMID:10976639 PMID:27683074 | amber, (biallelic; Leigh syndrome, MIM#256000); (monoallelic; Neurodegeneration with ataxia and late-onset optic atrophy, MIM# 619259) PMID:10976639 PMID:27683074
- SDHAF1: green, (biallelic; Mitochondrial complex II deficiency 252011); (biallelic; Mitochondrial complex II deficiency, nuclear type 2, MIM# 619166) PMID:19465911 PMID:26749241
- SDHAF2 (succinate dehydrogenase complex assembly factor 2): red, (unknown; Paragangliomas 2, MIM# 601650)
- SDHB: green, (biallelic; Succinate dehydrogenase-deficient leukoencephalopathy; Mitochondrial complex II deficiency, nuclear type 4, MIM# 619224) PMID:22972948 PMID:26925370; (biallelic; Mitochondrial complex II deficiency, nuclear type 4, MIM# 619224; Complex II deficiency) PMID:22972948 PMID:26925370
- SDHC: red, (unknown; Mitochondrial disease MONDO:0044970) PMID:31469588 PMID:29884839
- SDHD: green, (biallelic; Mitochondrial complex II deficiency, nuclear type 3, MIM# 619167) PMID:24367056 PMID:26008905
- SEC23A: red, (biallelic; Craniolenticulosutural dysplasia (MIM# 607812)) PMID:16980979 PMID:21039434
- SEC23B: green, (biallelic; Dyserythropoietic anemia, congenital, type II 224100; COPII component SEC23B (Disorders of multiple glycosylation and other glycosylation pathways, V-ATPase def) PMID:19561605 PMID:19621418
- SEC24C: red, (biallelic; Neurodevelopmental disorder, MONDO:0700092, SEC24C-related) PMID:40131364
- SEC31A: green, (biallelic; Neurodevelopmental disorder with spastic quadriplegia, optic atrophy, seizures, and structural brain anomalies, MIM#	618651; congenital neurodevelopmental syndr) PMID:30464055 PMID:40508110; (biallelic; Halperin-Birk syndrome, MIM# 	618651) PMID:30464055 PMID:40508110
- SECISBP2: green, (biallelic; Thyroid hormone metabolism, abnormal, 1, MIM# 609698) PMID:39315526; (biallelic; thyroid hormone metabolism, abnormal 1 MONDO:0800046; Other disorders of trace element metabolism)
- SELENOI: green, (biallelic; Spastic paraplegia 81, autosomal recessive, MIM# 618768) PMID:28052917 PMID:39806532; (biallelic; Spastic paraplegia 81, autosomal recessive 618768) PMID:28052917 PMID:29500230
- SEMA6B: green, (monoallelic; Progressive myoclonic epilepsy) PMID:32169168
- SEPSECS: green, (biallelic; pontocerebellar hypoplasia type 2D MONDO:0013438; Other disorders of trace element metabolism); (biallelic; Pontocerebellar hypoplasia type 2D, MIM# 613811) PMID:20920667 PMID:25044680 | red, (biallelic; Pontocerebellar hypoplasia type 2D, 613811; cerebellar ataxia and cognitive impairment) PMID:29464431
- SEPTIN9: green, (monoallelic; Amyotrophy, hereditary neuralgic, 162100; Hereditary neuralgic amyotrophy) PMID:21556032 PMID:16186812; (monoallelic; Amyotrophy, hereditary neuralgic, MIM# 162100; HMSN) PMID:16186812 PMID:19451530
- SERAC1: green, (biallelic; 3-methylglutaconic aciduria with deafness, encephalopathy, and Leigh-like syndrome, MIM# 614739); (biallelic; 3-methylglutaconic aciduria with deafness, encephalopathy, and Leigh-like syndrome	MIM#614739) PMID:24997715; (biallelic; 3-methylglutaconic aciduria with deafness, encephalopathy, and Leigh-like syndrome, MIM# 614739; Parkinsonism) PMID:16527507; (biallelic; 3-MEthylGlutaconic aciduria, Dystonia-Deafness, Hepatopathy, Encephalopathy, Leigh-like syndrome; 3-methylglutaconic aciduria with deafness, encephalopathy, and); 1 more
- SERPINI1: green, (monoallelic; Encephalopathy, familial, with neuroserpin inclusion bodies MIM#604218) PMID:28631894 PMID:25401298
- SETBP1: green, (monoallelic; Schinzel-Giedion midface retraction syndrome, MIM# 269150; Intellectual disability, autosomal dominant 29, MIM# 616078) PMID:20436468 PMID:25217958
- SETD1A: green, (monoallelic; Epilepsy, early-onset, with or without developmental delay, MIM# 618832; Neurodevelopmental disorder with speech impairment and dysmorphic facies, MIM# 619056) PMID:31197650 PMID:32346159
- SETD1B: green, (monoallelic; Epilepsy with myoclonic absences; intellectual disability) PMID:29322246 PMID:31440728
- SETD5: green, (monoallelic; Intellectual disability, autosomal dominant 23 (MIM # 615761)) PMID:29484850 | amber, (monoallelic; Moya Moya; Mental retardation, autosomal dominant 23, MIM#	615761) PMID:31474762
- SETX: green, (biallelic; Spinocerebellar ataxia, autosomal recessive, with axonal neuropathy 2, MIM#	606002) PMID:19696032; (both monoallelic and biallelic; dHMN/dSMA; Amyotrophic lateral sclerosis 4, juvenile MIM# 602433) PMID:23129421 PMID:16644229; (monoallelic; Amyotrophic Lateral Sclerosis 4, juvenile (MIM#602433)) PMID:15106121 PMID:9497266; (biallelic; Spinocerebellar ataxia, autosomal recessive, with axonal neuropathy 2 MIM#606002) | red, (unknown)
- SFXN4 (sideroflexin 4): green, (biallelic; Combined oxidative phosphorylation deficiency 18, MIM#615578) PMID:24119684 PMID:31059822
- SGCA: green, (biallelic; Muscular dystrophy, limb-girdle, autosomal recessive 3 MIM#608099) PMID:27297959 PMID:26453141; (biallelic; Limb-girdle muscular dystrophy; Muscular dystrophy, limb-girdle, type 2D, 608099) PMID:30007747 PMID:9192266
- SGCB: green, (biallelic; Muscular dystrophy, limb-girdle, type 2E, 604286)
- SGCD: green, (biallelic; Muscular dystrophy, limb-girdle, type 2F, 601287)
- SGCE: green, (monoallelic; Dystonia-11, myoclonic, MIM# 159900) PMID:15389977 PMID:12821748; (monoallelic; Dystonia-11, myoclonic, MIM# 159900; MONDO:0008044) PMID:11528394 PMID:12821748
- SGCG (sarcoglycan gamma): green, (biallelic; Muscular dystrophy, limb-girdle, type 2C, 253700) PMID:30838351 PMID:25802879
- SGMS1: amber, (biallelic; complex neurodevelopmental disorder MONDO:0100038)
- SGPL1: amber, (biallelic; RENI syndrome (MIM#617575)) PMID:28077491 PMID:28165339
- SGSH: green, (biallelic; Mucopolysaccharidosis type IIIA (Sanfilippo A), MIM# 252900; MONDO:0009655) PMID:7493035 PMID:9158154; (biallelic; Mucopolysaccharidosis type IIIA (Sanfilippo A), 252900) PMID:21061399 PMID:30593151
- SH3BP4: red, (monoallelic; HMSN) PMID:24627108
- SH3TC2: green, (both monoallelic and biallelic; HMSN; Charcot Marie Tooth disease, type 4C, 601596) PMID:19744956 PMID:20220177
- SHANK3: green, (monoallelic; Phelan-McDermid syndrome MIM#606232)
- SHH: green, (other; Hypothalamic hamartoma)
- SHMT2 (serine hydroxymethyltransferase 2): green, (biallelic; Neurodevelopmental disorder with cardiomyopathy, spasticity, and brain abnormalities (NEDCASB), MIM#619121; Congenital microcephaly) PMID:33015733
- SHPK: amber, (biallelic; Sedoheptulokinase deficiency MIM#617213) PMID:25647543 PMID:27604308
- SHQ1 (SHQ1, H/ACA ribonucleoprotein assembly factor): green, (biallelic; Dystonia 35, childhood-onset , MIM# 619921; Neurodevelopmental disorder with dystonia and seizures, MIM# 619922) PMID:34542157 PMID:29178645
- SHROOM4: green, (x-linked; epilepsy, idiopathic generalised, SHROOM4-related, MONDO:0005579) PMID:35663265
- SI: green, (biallelic; Sucrase-isomaltase deficiency, congenital, MIM#	222900)
- SIDT2: amber, (biallelic; Lysosomal storage disease, MONDO:0002561, SIDT2-related) PMID:40541391; (biallelic; Lysosomal storage disease, MONDO:0002561, SIDT2-related)
- SIGMAR1: green, (biallelic; ?Distal spinal muscular atrophy, autosomal recessive 2; dHMN/dSMA) PMID:31511340; (unknown)
- SIK1: green, (monoallelic; Developmental and epileptic encephalopathy 30, MIM#616341; developmental and epileptic encephalopathy, MONDO#0100062) PMID:25839329 PMID:27966542
- SIL1: green, (biallelic; Marinesco-Sjogren syndrome, 248800); (biallelic; Marinesco-Sjogren syndrome 248800)
- SIX3: amber, (monoallelic; Holoprosencephaly 2, MIM#157170)
- SKOR2: green, (biallelic; Valence-Farazi cerebellar ataxia syndrome, MIM# 621386) PMID:40890458 PMID:29997391
- SLC10A1: green, (biallelic; Familial hypercholanemia-2, MIM#619256) PMID:24867799 PMID:27882152
- SLC10A7: green, (biallelic; Short stature, amelogenesis imperfecta, and skeletal dysplasia with scoliosis, MIM# 618363) PMID:30082715 PMID:29878199
- SLC11A2: green, (biallelic; AHMIO1; 206100 Anemia, hypochromic microcytic, with iron overload 1) PMID:16439678 PMID:15459009
- SLC12A3: green, (biallelic; Disorders of magnesium metabolism; Gitelman syndrome MONDO:0009904)
- SLC12A5: green, (both monoallelic and biallelic (but biallelic mutations cause a more severe disease form); Developmental and epileptic encephalopathy 34, MIM# 616645; {Epilepsy, idiopathic generalized, susceptibility to, 14}, MIM# 616685) PMID:26333769 PMID:27436767
- SLC12A6: green, (both monoallelic and biallelic; Andermann syndrome; Hereditary Motor and Sensory Neuropathy with Agenesis of the Corpus Callosum) PMID:31439721
- SLC13A3: green, (biallelic; Leukoencephalopathy, acute reversible, with increased urinary alpha-ketoglutarate (MIM# 618384)) PMID:30635937 PMID:35527102; (biallelic; Leukoencephalopathy, acute reversible, with increased urinary alpha-ketoglutarate (MIM# 618384))
- SLC13A5: green, (biallelic; Developmental and epileptic encephalopathy 25, with amelogenesis imperfecta MIM#615905; MONDO:0014392) PMID:24995870 PMID:26384929 | amber, (biallelic; Epileptic encephalopathy, early infantile, 25 615905) PMID:27913086
- SLC16A1: green, (both monoallelic and biallelic; Monocarboxylate transporter 1 deficiency, MIM#	616095) PMID:25390740
- SLC16A13: red, (biallelic; Lactic acidosis MONDO:0006040, SLC16A13-related) PMID:42173862
- SLC16A2: green, (x-linked; Allan-Herndon-Dudley syndrome, MIM# 300523) PMID:15980113 PMID:31410843; (x-linked; Allan-Herndon-Dudley syndrome, 300523, XL) PMID:15980113 PMID:31410843; (x-linked; Allan-Herndon-Dudley syndrome, MIM# 300523; Hypomyelination) PMID:15980113 PMID:31410843; (x-linked; Allan-Herndon-Dudley syndrome, MONDO:0010354) PMID:41144879 PMID:40088079
- SLC17A5: green, (biallelic; Salla disease	604369; Sialic acid storage disorder, infantile	269920) PMID:16417876; (biallelic; Salla disease 604369; MONDO:0011449) PMID:10581036 PMID:10947946; (biallelic; Salla disease; Sialic acid storage disease, severe infantile type, MIM# 269920) PMID:26171070
- SLC18A2: green, (biallelic; Parkinsonism-dystonia, infantile, 2 , MIM# 618049; Brain dopamine-serotonin transport disease, Childhood-onset parkinsonism) PMID:33983693 PMID:23363473; (biallelic; Parkinsonism-dystonia, infantile, 2, MIM#	618049) PMID:23363473 PMID:31240161
- SLC19A2: green, (biallelic; Thiamine-responsive megaloblastic anaemia syndrome, MIM# 249270) PMID:10391221 PMID:10978358
- SLC19A3 (solute carrier family 19 member 3): green, (biallelic; Thiamine metabolism dysfunction syndrome 2 (biotin- or thiamine-responsive encephalopathy type 2) MIM#607483) PMID:23269594; (biallelic; Thiamine metabolism dysfunction syndrome 2 (biotin- or thiamine-responsive encephalopathy type 2) 607483; Dystonia); (biallelic; Thiamine metabolism dysfunction syndrome 2 (biotin- or thiamine-responsive encephalopathy type 2), MIM# 607483) PMID:15871139 PMID:20065143; (biallelic; Thiamine metabolism dysfunction syndrome 2 (biotin- or thiamine-responsive encephalopathy type 2), MIM# 607483; Childhood onset Dystonia and Parkinsonism) | red, (biallelic; Biotin-thiamine-responsive basal ganglia disease, MIM#607483)
- SLC1A1 (solute carrier family 1 member 1): amber, (biallelic; Dicarboxylic aminoaciduria, MIM#222730) PMID:21123949
- SLC1A2: green, (monoallelic; Developmental and epileptic encephalopathy 41, MIM# 617105) PMID:27476654 PMID:28777935
- SLC1A3: green, (monoallelic; Episodic ataxia, type 6; Episodic ataxia type 6, 612656); (monoallelic; Episodic ataxia, type 6, MIM# 612656) PMID:19139306 PMID:16116111; (monoallelic; Episodic ataxia, type 6 MIM#612656) PMID:16116111 PMID:23107647
- SLC1A4: green, (biallelic; Spastic tetraplegia, thin corpus callosum, and progressive microcephaly, MIM#	616657; MONDO:0014725) PMID:29989513 PMID:27193218; (biallelic; Spastic tetraplegia, thin corpus callosum, and progressive microcephaly, 616657; MONDO:0014725) PMID:25930971 PMID:26138499
- SLC20A2: green, (both monoallelic and biallelic (but biallelic mutations cause a more severe disease form); Basal ganglia calcification, idiopathic, 1, MIM# 213600) PMID:22327515 PMID:23334463; (monoallelic; Basal ganglia calcification, idiopathic, 1, MIM# 213600) PMID:22327515 PMID:23334463; (monoallelic; Basal ganglia calcification, idiopathic, 1 213600; Dystonia) PMID:22327515 PMID:23334463 | amber, (biallelic; Basal ganglia calcification, idiopathic, 1, MIM# 213600) PMID:41458256 PMID:35881308
- SLC22A5: green, (biallelic; Carnitine deficiency, systemic primary MIM#212140) PMID:9916797 PMID:25778941; (biallelic; Carnitine deficiency, systemic primary 212140) PMID:9916797 PMID:10072434; (biallelic; Carnitine deficiency, systemic primary, MIM# 212140) | red, (biallelic; Intractable epilepsy)
- SLC25A1: green, (biallelic; Combined D-2- and L-2-hydroxyglutaric aciduria MIM#: 615182, MONDO:0014072) PMID:26870663 PMID:31527857; (biallelic; Combined D-2- and L-2-hydroxyglutaric aciduria MIM#: 615182, MONDO:0014072; Myasthenic syndrome, congenital, 23, presynaptic, MIM#618197, MONDO:0032596) PMID:26870663 PMID:31527857 | red, (biallelic; Combined D-2- and L-2-hydroxyglutaric aciduria 615182) PMID:29226520
- SLC25A10: amber, (biallelic; Intractable epileptic encephalopathy; Mitochondrial DNA depletion syndrome 19, MIM# 618972) PMID:29211846
- SLC25A12 (solute carrier family 25 member 12): green, (biallelic; Developmental and epileptic encephalopathy 39, MIM# 612949) PMID:19641205 PMID:24515575; (biallelic; Hypomyelination, global cerebral 612949)
- SLC25A15: green, (biallelic; Hyperornithinemia-hyperammonemia-homocitrullinemia syndrome MIM#238970) PMID:16376511 PMID:22465082
- SLC25A19: green, (biallelic; Progressive demyelinating neuropathy with bilateral striatal necrosis MONDO:0013382) PMID:20301539; (biallelic; Microcephaly, Amish type, MIM#607196; Thiamine metabolism dysfunction syndrome 4 (progressive polyneuropathy type), MIM#613710) PMID:31506564 PMID:31295743
- SLC25A20: green, (biallelic; Carnitine-acylcarnitine translocase deficiency MIM#212138) PMID:9399886 PMID:31108048; (biallelic; Carnitine-acylcarnitine translocase deficiency MIM#212138) PMID:24088670; (biallelic; Carnitine-acylcarnitine translocase deficiency, MIM# 212138) PMID:15363639 PMID:15365988
- SLC25A21: amber, (biallelic; Mitochondrial DNA depletion syndrome-18 MIM#618811) PMID:29517768
